SLC23A2 (Homo sapiens): relations recorded in MSigDB transcription factor motif sets

SLC23A2 has its expression controlled by IL10; LMO2; MEIS1; TCF3; TFCP2; TGIF1.